Organism: Homo sapiens
Source: Harmonizome dataset DisGeNET Gene-Disease Associations
Set type: disease
Association: gene-disease associations curated from genetic association studies
Measurement: genetic association by data aggregation from genome-wide association and other genetic association studies

Genes (12):
- ALDOB (aldolase, fructose-bisphosphate B)
- APOBEC1 (apolipoprotein B mRNA editing enzyme catalytic subunit 1)
- CDKN1A (cyclin dependent kinase inhibitor 1A)
- COL1A1 (collagen type I alpha 1 chain)
- H2AX (H2A.X variant histone)
- HSPA4 (heat shock protein family A (Hsp70) member 4)
- IL10 (interleukin 10)
- KMT5C (lysine methyltransferase 5C)
- MET (MET proto-oncogene, receptor tyrosine kinase)
- MTHFR (methylenetetrahydrofolate reductase)
- NQO1 (NAD(P)H quinone dehydrogenase 1)
- TTPA (alpha tocopherol transfer protein)

Set: Liver And Intrahepatic Bile Duct Epithelial Neoplasm
Link: https://www.disgenet.org/browser/0/1/0/C1333419
